epb41
Homo sapiens, Harmonizome dataset GeneRIF Biological Term Annotations

erythrocyte membrane protein band 4.1. The protein encoded by this gene, together with spectrin and actin, constitute the red cell membrane cytoskeletal network. This complex plays a critical role in erythrocyte shape and deformability. Mutations in this gene are associated with type 1 elliptocytosis (EL1). Alternatively spliced transcript variants encoding different isoforms have been described for this gene.[provided by RefSeq, Oct 2009] (NCBI Entrez Gene Database, 2035)

Set type: biological term
Association: gene-biological term associations from literature-supported statements describing functions of genes
Measurement: association by literature curation

Genes (2):
- CNR1 (cannabinoid receptor 1)
- EPB41 (erythrocyte membrane protein band 4.1)
